# Leukemia_Larsson06_37genes

Organism: Homo sapiens
Source: GeneSigDB
Tissue: Leukemia
Study organism: Human
Platform: affy_U133A
Source paper: PMID 16423051, Table21

Table 2.  Down-regulated transcripts in monocyte-derived dendritic cells (MoDCs) and MUTZ-3 dendritic cells (MUTZ-3-DCs) in response to inflammatory stimulation The fold change in expression level compared with the unstimulated control sample is shown and the transcripts are grouped according to their function based on information from the Gene OntologyTM (GO) Consortium (http://geneontology.org/).

Genes (37):
ENG HMGA1 CD151 PECAM1 MNDA NFATC3 NCF4 CD69 C3AR1 FCGR2B NFE2 CD33 RPS6KA1 CLEC2B EPB41L2 IL3RA CYBB ARHGEF3 CITED2 ANXA1 ASB13 MYBL1 IFI16 AIF1 CCL4
CEBPA LST1 C1QBP ADORA3 CCR1 MAP7 LAIR1 ARHGAP4 ALOX5 MEF2C FYB1 CD302
